# Cycling B, palatine tonsil

Organism: Homo sapiens
Source: Human Reference Atlas ASCT+B tables
Organ: palatine tonsil
References: https://doi.org/10.1126/sciimmunol.abh3768; https://doi.org/10.1101/2022.06.24.497299

Gene markers (10):
CLSPN, FAM111B, NUF2, CDCA2, KIF4A, E2F8, MYBL1, NUGGC, ANLN, GTSE1

Protein markers (3):
- Ki67
- CD19 (CD19 molecule)
- MS4A1 (membrane spanning 4-domains A1)

Located in: tonsil secondary follicle; germinal center; tonsil germinal center
